Organism: Homo sapiens
Source: miEAA, miRPathDB GO Biological process mature

microRNAs (2):
- hsa-miR-21-5p
- hsa-miR-29b-3p

microRNA set: ossification involved in bone remodeling
